# HCC38

Organism: Homo sapiens
Source: Harmonizome dataset DepMap CRISPR Gene Dependency
Set type: cell line
Association: gene-cell line associations by sensitivity of cell line to gene knockdown
Measurement: relative cell proliferation

Genes (596):
GOT1L1, RAPSN, FAAH2, ZSCAN31, KLF8, AGBL2, APCDD1, BPIFA2, ZXDA, DEFB119, UBQLN2, OR4L1, DEFB124, CRYBA4, CSTPP1, CABLES1, PTPRK, EIF4A2, DUSP15, CCNB3, HERC1, TTLL9, HNRNPH2, ZKSCAN8, LRRC70,
OR4C12, MADD, OSTF1, OR6C2, CFAP91, COX4I2, HLA-DOA, ACP2, SERPINA7, DEFB118, ZNF727, HCK, ZNF408, RTL4, CUL4B, ANKRD62, STAR, DEFB123, PIK3C2A, F2, MYLK2, OR4K15, ZNF514, TRIM77, USH1C,
GPX5, HLA-DPB1, ZNF138, CHRNA9, OTOG, RPA4, HCLS1, ANKRD29, DEFB121, TMEM267, KIF3B, ARFGAP2, MAGEH1, TOP3B, LRRC30, ZNF879, HRH4, LDLRAD4, LRP4, SLC39A13, CBFA2T2, GREB1L, COL11A2, GPR161, RPS6KA6,
PACSIN3, KIAA1671, GABRG1, DUSP26, WDR19, MDK, MOXD1, MGAT4B, DEFB116, LAMA3, APBA2, TMEM67, SCN8A, AZIN2, FAM114A1, RIOK3, DSG3, OR8S1, CABYR, MPPE1, KCNU1, GSAP, TMEM39A, CCDC146, HTRA4,
XKR7, ADGRA2, TTLL6, MND1, IL18RAP, ARL15, DEFB115, PGCKA1, ENPP3, FOXD4L5, KTN1, SLC26A3, DESI1, ZCCHC12, CNGA1, OCIAD2, NOL4L, SLC38A4, OR4X1, LYVE1, C16orf78, ORAI2, TAAR2, SLC39A2, DDB2,
OR1L8, GSTM1, FBXO39, PTTG2, CHRM4, UBR3, LSM1, COL6A6, MYBPC3, CCL18, KRTAP3-3, FOXR2, PLEKHA7, TGFBR1, CRP, DCDC2B, GDF5, HARBI1, TMEM123, VPREB3, C6orf58, PDE1B, TP53I11, PPM1F, FNDC5,
LNP1, HSPBAP1, NPC1, MPP7, FSTL1, UGT2B15, PRPF40B, OR5F1, ERV3-1, ARMCX1, APCS, OR5K1, LEP, CLDN18, SYNC, TMX4, VPS13C, EAF2, ENPP1, ABHD3, RRAGB, LCE3D, USP51, ZNF341, HIVEP3,
RAPGEF4, OR5T3, RBP2, UNC5D, RNF5, SMLR1, OR1M1, CCDC88A, NXPH2, TACC1, MRNIP, TM9SF4, ZNF641, SPTBN1, PCLAF, SLC5A1, TAFA4, PPIG, PPIL3, ZNF443, OR5J2, ACKR4, FAM133A, NCR3LG1, RNASE13,
TMEM92, BPIFB1, XIRP2, ITIH6, OR5W2, OR4D11, MYLK3, HECA, KCNK16, TMEM248, HLA-DOB, SLC51B, BSND, OR2B2, ARHGAP17, TEC, TTR, GABRA5, ZSCAN16, GDPD2, OR6C76, GUSB, KLHDC1, RNASE4, HRH2,
STX11, LHFPL1, OR7G3, RNF122, PCDH12, ZMIZ2, OR10AD1, RELL1, PGLYRP3, IL1R2, ZCCHC18, MAP3K1, PLAGL2, OR2B6, TSSK3, TRMT11, MYO7B, SLC2A4, CRYL1, BRME1, PDE5A, ERLIN2, CD1B, NMNAT3, CAPN6,
TMEM130, CHRNA6, OR13D1, TCEANC2, SNURF, C20orf144, B3GALT4, TAFA1, KRTAP9-8, CES5A, OR1J1, RNF125, ITLN1, SUN5, RNF170, KCTD9, SLC35D4, OSM, MDH1, LDB3, ZC4H2, ACOXL, EPHA3, UPK1B, FAM13C,
C4orf33, HAPLN1, CEP63, FAHD2A, KHDC4, GUCA2A, RIMOC1, XAGE3, OR8J3, TMEM87B, TMEM145, FRMPD1, APOL3, OR3A1, PLS1, RNASE11, RAD54B, AP3M2, FAM120A, SMAD2, MAL, DNALI1, TAF9B, FAM186A, SPATA31A3,
LCE6A, NAPEPLD, SEPTIN14, LRIF1, RNF220, MYLK, EPHB1, SPIN3, GTF2IRD1, CTNNAL1, ZNF285, CKMT2, G6PC1, CTSS, GRM1, EIF4EBP1, SMIM19, PBLD, PDGFD, EPS15L1, YPEL1, NMS, PARP16, OR10G2, RORB,
ICAM2, CCL17, MITD1, PDGFC, SLC35G3, HTR1F, MSH2, NME9, CCL24, PHEX, RORC, FOXS1, SHISA5, SLC22A15, NUDCD1, HIC2, PGAP4, SELENOK, OR5AN1, CIMAP2, OR10P1, CIMIP6, MTCL2, CPLX2, CRYBB2,
NXPE4, PHF10, OR4N5, MCFD2, BEX3, GOLM2, ECPAS, DRICH1, CYBRD1, CNOT11, KDM4D, ITGAD, CCDC181, PIN1, AMBRA1, VDAC3, IMPA2, BMAL1, MLNR, FOLH1, TAB1, OR4C3, SLC10A4, CNEP1R1, CCRL2,
KIAA1755, OR5AS1, IL1RN, KAT6A, FGF7, MARCKSL1, ZNF2, DIRAS2, C1orf54, GPR39, ZRANB3, IFNE, RAD54L, KBTBD4, FBLN7, BEX4, ENO3, DLGAP5, MYL9, BPIFB3, NR1I2, REM1, SMS, INPP1, BCKDK,
WDR45, CLNK, SCAF4, CDC20B, CCM2L, DGKZ, KIF22, OR7G1, FBXL12, GPX6, ZNF850, HEG1, MGAT4A, NIPA1, OSBPL1A, KCNJ11, MBOAT2, TRIM49B, OR4D9, GDA, HDHD2, ADCY5, C3, PAIP2B, SCTR,
PHF2, CIDEA, CGNL1, NKX6-3, SLC25A30, HOXD10, TSPAN18, GATAD2B, FGD4, OR1A2, PSMB8, DORIP1, CELF1, CD58, HTR4, FXYD2, SCYL2, CFAP92, PDZK1, S100A8, SLTM, PIGF, SPRR4, CGGBP1, RELB,
H4C9, DLG3, SPI1, GLRX3, C2CD4D, ARHGEF9, FAM221B, PXYLP1, LEMD2, GLDN, GORAB, CWH43, CCDC125, MAP1LC3A, TAS2R8, AP2B1, CYLC1, PCSK5, BPIFA1, GTSE1, CCNB1IP1, GP1BA, FRMD3, PPP2R3A, SLAMF6,
SRPX2, NFX1, ATXN1, STIMATE, ARHGAP22, IL36RN, ING2, OR2Z1, WWC1, FAM185A, LMOD3, SLC25A44, ABCC1, TUBB4A, STMN2, NXF3, FCRL4, NNT, ZNF668, NFIX, ZNF442, NCF1, UCP1, TDP1, GSK3B,
H3C11, RMC1, ADAM2, TMEM236, POLR3GL, B4GALT6, TRPC4AP, OR8H1, TAX1BP1, FBP2, APBB2, CFAP36, GLRA1, ATP5MC3, CNOT7, USP50, OR4D10, GTF2A1L, ANAPC16, ANKRD23, ZBTB7B, ZNRF4, HYDIN, DKKL1, RNASE8,
RP2, SPEM1, CRMP1, PLA2G6, NSUN7, PLAAT4, TRIM43, AQP5, RTN1, FBXO46, ZBED8L, FOXB2, MYL2, FAM81A, MIB1, RTP1, ESCO1, PGBD1, FCHO2, KIF15, PRAMEF1, RABL2A, C6, OR7D2, GZMK,
AP4S1, RPL10L, OGFOD1, SPATA32, AWAT2, CYP2C8, C1QTNF4, PIMREG, OAS1, SSTR1, CACYBP, KCNIP2, OR2C1, KCTD8, ALDOB, SCGB1D2, ARID5A, PRR23B, OR5B3, CSF3, TRPM1, CASR, BPIFB6, FNDC7, SLC37A3,
MDGA1, IRX6, ITPRIPL1, GRAP2, FOXI1, SFR1, OR7C1, DPEP2, SNX16, NUFIP2, ACCS, MAGEB6, RMDN1, NEXMIF, GGNBP2, KCNJ10, SESTD1, LRRC37A2, NPC1L1, HENMT1, MINDY3

Link: https://depmap.org/portal/cell_line/ACH-000276
